Organism: Rattus norvegicus
Source: Alliance of Genome Resources disease annotations
Evidence codes: IEA electronic annotation

Associated genes (2):
- Pxk (PX domain containing serine/threonine kinase like): implicated via orthology, IEA based on CG8726 (Dme)
- Snx16 (sorting nexin 16): implicated via orthology, IEA based on Snx16 (Dme)

Disease: polycythemia due to hypoxia
Identifier: DOID:2835
Parent terms: is a acquired polycythemia
